Organism: Arabidopsis thaliana
Source: Gene Ontology annotations
Aspect: biological process
Evidence codes: IDA direct assay

Genes annotated directly (1):
- BRM (transcription regulatory protein SNF2): acts upstream of or within, IDA PMID:27803189

Further genes annotated to more specific terms (1):
- EMB2770 (pre-mRNA splicing factor-like protein)

GO term: regulation of miRNA processing
Any process that modulates the frequency, rate or extent of microRNA processing.
Identifier: GO:1903798
Synonyms: regulation of gene silencing by miRNA, production of miRNAs; regulation of microRNA-mediated gene silencing, production of microRNAs
Parent terms: is a regulation of regulatory ncRNA processing
Regulates: regulates miRNA processing
Child terms with annotated genes: positive regulation of miRNA processing (1); regulation of primary miRNA processing (1)
